Organism: Homo sapiens
Source: Harmonizome dataset Reactome Pathways 2014
Set type: pathway

Genes (78):
ADA, ADK, ADSL, ADSS1, ADSS2, AGXT2, AK1, AK2, AK5, AMPD1, AMPD2, AMPD3, APRT, ATIC, CAD, CAT, CDA, CMPK1, CTPS1, CTPS2, DCK, DCTD, DGUOK, DHODH, DPYD,
DPYS, DTYMK, DUT, GART, GDA, GLRX, GMPR, GMPR2, GMPS, GPX1, GSR, GUK1, HPRT1, IMPDH1, IMPDH2, ITPA, MAPDA, NME1, NME2, NME4, NT5C, NT5C1A, NT5C1B, NT5C2, NT5C3A,
NT5E, NT5M, NUDT1, NUDT15, NUDT16, NUDT18, NUDT5, NUDT9, PAICS, PFAS, PNP, PPAT, RRM1, RRM2, RRM2B, TK1, TK2, TXN, TXNRD1, TYMP, TYMS, UCK1, UCK2, UMPS, UPB1,
UPP1, UPP2, XDH

Set: Metabolism of nucleotides
Link: http://www.reactome.org/PathwayBrowser/#/R-HSA-15869
